Relations of Homo sapiens FXYD4 in curated interaction databases, through Pathway Commons

FXYD4 interacts with ATP1A1 (IntAct) [PMID 21228272]; ATP1B1 (IntAct) [PMID 21228272].
FXYD4 is in a complex with ATP1A1 (IntAct) [PMID 14681455, 18075585, 19542013, 21228272, 25772291, 36926029]; ATP1B1 (IntAct) [PMID 14681455, 18075585, 19542013, 21228272, 25772291, 36926029].